Heredodegenerative Disorders, Nervous System
Homo sapiens, DisGeNET, all sources

UMLS: C0751870
Class: Disease or Syndrome

Score 0.3 or more (3):
- FTL (ferritin light chain)
- NGB (neuroglobin)
- CYGB (cytoglobin)

Score below 0.1, mostly text-mined (15):
- HTT (huntingtin)
- FXN (frataxin)
- NPC1 (NPC intracellular cholesterol transporter 1)
- PARP1 (poly(ADP-ribose) polymerase 1)
- ARSA (arylsulfatase A)
- STMN1 (stathmin 1)
- ATXN3 (ataxin 3)
- ATXN1 (ataxin 1)
- SMN1 (survival of motor neuron 1, telomeric)
- SMN2 (survival of motor neuron 2, centromeric)
- SNRPN (small nuclear ribonucleoprotein polypeptide N)
- TTR (transthyretin)
- XRCC1 (X-ray repair cross complementing 1)
- SNURF (SNRPN upstream open reading frame)
- CYP7B1 (cytochrome P450 family 7 subfamily B member 1)
